Curated gene-disease associations, DisGeNET
Organism: Homo sapiens

WILSON-TURNER X-LINKED MENTAL RETARDATION SYNDROME: LAS1L, HDAC8
WISKOTT-ALDRICH SYNDROME 2: WIPF1
WITTEVEEN-KOLK SYNDROME: SIN3A
WOLFRAM SYNDROME 2: CISD2
WOOLLY HAIR, AUTOSOMAL DOMINANT: KRT74
WOOLLY HAIR, AUTOSOMAL RECESSIVE 3: KRT25
Waardenburg Anophthalmia Syndrome: SMOC1, FNBP4, PAX3
Waardenburg Syndrome Type 1: PAX3, SNAI2
Waardenburg Syndrome, Type 4b: EDN3
Waardenburg Syndrome, Type 4c: SOX10
Waisman syndrome: RAB39B
Waldenstrom Macroglobulinemia: MYD88
Water Intoxication: OXT, UTS2
Water Stress: AVP
Weber-Cockayne Syndrome: KRT5, KRT14, ITGB4
Wegener-Like Granulomatosis: TAP2
Weill-Marchesani Syndrome, Autosomal Dominant: FBN1, ADAMTS10, LTBP2
Weill-Marchesani Syndrome, Autosomal Recessive: ADAMTS10, FBN1, LTBP2
Weill-Marchesani syndrome: FBN1, ADAMTS10, LTBP2
Weill-Marchesani-Like Syndrome: ADAMTS17, CERS3
Welander distal myopathy, Swedish type: TIA1, SQSTM1
Werner Syndrome: WRN
Wernicke Encephalopathy: TKT
Wernicke-Korsakoff Syndrome: ADH1B, ALDH2
West Nile Fever: CCR5
West Nile Fever Meningitis: CCR5
West Nile Fever Meningoencephalitis: CCR5
West Nile Fever Myelitis: CCR5
Weyers acrofacial dysostosis: EVC2, EVC
Wheezing: GSTP1, IL4
Whispering dysphonia, hereditary: TUBB4A
White Sutton syndrome: POGZ
Widespread Chronic Pain: SCN9A
Wieacker-Wolff syndrome: ZC4H2
Wiedemann-Rautenstrauch syndrome: POLR3A
Wildervanck's syndrome: TBX5, SALL4
Wilms tumor and radial bilateral aplasia: POU6F2
Winchester syndrome (disorder): MMP14
Winter Shortland Temple syndrome: SMO
Wiskott-Aldrich Syndrome: WAS, WIPF1
